resistance to chemicals: increased (propionic acid)
Saccharomyces cerevisiae S288C, Saccharomyces Genome Database phenotype annotations

Parent terms: is a resistance to chemicals: increased

Genes whose perturbation gives this phenotype (3):
- DTR1 (Dtr1p): misexpression, classical genetics PMID:12455697
- PMA1 (H(+)-exporting P2-type ATPase PMA1): overexpression, classical genetics PMID:27730338
- AQR1 (Aqr1p): overexpression, classical genetics PMID:11922628
